anatomical structure morphogenesis
Mus musculus, miEAA, miRPathDB GO Biological process mature

microRNAs (2):
mmu-miR-133b-3p mmu-miR-27a-5p
